Organism: Homo sapiens
Source: miEAA, NPInter mature

microRNAs (68):
- hsa-miR-100-5p
- hsa-miR-101-3p
- hsa-miR-126-3p
- hsa-miR-1297
- hsa-miR-1304-5p
- hsa-miR-143-3p
- hsa-miR-1468-5p
- hsa-miR-148a-3p
- hsa-miR-148b-3p
- hsa-miR-152-3p
- hsa-miR-181a-3p
- hsa-miR-181b-5p
- hsa-miR-181c-3p
- hsa-miR-181d-5p
- hsa-miR-185-3p
- hsa-miR-186-3p
- hsa-miR-190a-5p
- hsa-miR-190b-5p
- hsa-miR-193b-3p
- hsa-miR-2052
- hsa-miR-216a-3p
- hsa-miR-26a-2-3p
- hsa-miR-26b-3p
- hsa-miR-29a-5p
- hsa-miR-29b-2-5p
- hsa-miR-30a-3p
- hsa-miR-30d-3p
- hsa-miR-30e-3p
- hsa-miR-3116
- hsa-miR-3145-3p
- hsa-miR-3152-3p
- hsa-miR-3153
- hsa-miR-3154
- hsa-miR-3158-3p
- hsa-miR-3170
- hsa-miR-3179
- hsa-miR-330-3p
- hsa-miR-4251
- hsa-miR-4262
- hsa-miR-4282
- hsa-miR-4306
- hsa-miR-4311
- hsa-miR-448
- hsa-miR-4770
- hsa-miR-488-3p
- hsa-miR-489-3p
- hsa-miR-493-5p
- hsa-miR-513c-5p
- hsa-miR-514b-3p
- hsa-miR-518a-3p
- hsa-miR-518c-3p
- hsa-miR-518d-3p
- hsa-miR-518f-3p
- hsa-miR-520d-3p
- hsa-miR-524-3p
- hsa-miR-532-3p
- hsa-miR-539-5p
- hsa-miR-579-3p
- hsa-miR-586
- hsa-miR-587
- hsa-miR-6088
- hsa-miR-629-3p
- hsa-miR-655-3p
- hsa-miR-665
- hsa-miR-874-3p
- hsa-miR-876-3p
- hsa-miR-888-3p
- hsa-miR-921

microRNA set: MAPK1IP1L
